Organism: Homo sapiens
Source: MSigDB 2026.2.Hs, Human Phenotype Ontology

Members (17):
AEBP1, ALDH18A1, ANXA11, BNC2, HGD, HLA-B, HTRA1, MEFV, MNX1, NAB2, NGF, PTCRA, SPAST, STAT6, TBX6, WASHC5, WRN

Gene set: HP_LOW_BACK_PAIN
Low back pain. An unpleasant sensation characterized by physical discomfort (such as pricking, throbbing, or aching) localized to the lower back. []
Exact source: HP:0003419
